# sperm DNA condensation

Organism: Macaca mulatta
Source: Gene Ontology annotations
Aspect: biological process
Evidence codes: IEA electronic annotation; ISS sequence or structural similarity

The progressive compaction of the spermatid chromatin so that it reaches a level of condensation that is not compatible with nuclear activities such as transcription or DNA replication.

Genes annotated directly (1):
- TNP2 (transition protein 2): involved in, ISS

Genes annotated directly: involved in, IEA (11):
- BRDT (bromodomain testis associated)
- CCER1 (coiled-coil glutamate rich protein 1)
- CHD5 (chromodomain helicase DNA binding protein 5)
- EPC1 (enhancer of polycomb homolog 1)
- H2BC1 (H2B clustered histone 1)
- KAT5 (lysine acetyltransferase 5)
- PIWIL1 (piwi like RNA-mediated gene silencing 1)
- PRM1 (protamine 1)
- PSME4 (proteasome activator subunit 4)
- SYCP3 (synaptonemal complex protein 3)
- TSSK6 (testis specific serine kinase 6)

Identifier: GO:0035092
Synonyms: sperm chromatin condensation
Parent terms: is a chromatin organization; part of spermatid nucleus differentiation
